# CACNB1 IDG ionchannel ARCHS4 coexpression

Organism: Homo sapiens
Source: Enrichr library ARCHS4 IDG Coexp
Set type: genes whose expression correlates most with the named gene across public RNA-seq samples
Resource: http://amp.pharm.mssm.edu/archs4

Genes (299):
ABLIM2, ABRA, AC007325.4, AC013461.1, ACHE, ACO2, ACTA1, ACTN2, ACTN3, ADPRHL1, ADSS1, AGL, AK1, ALPK3, AMPD1, ANKRD2, ANKRD23, APOBEC2, ART1, ART3, ASB10, ASB11, ASB12, ASB15, ASB2,
ASB5, ATP1A2, ATP1B4, ATP2A1, ATP2A2, ATP2B2, BIN1, BTBD1, C10orf71, CA3, CACNA1S, CACNA2D1, CACNG1, CACNG6, CALML6, CAMK2A, CAMK2B, CAMK2G, CAND2, CAP2, CAPN3, CARNS1, CASQ1, CASTOR3P, CAV3,
CEND1, CFL2, CH17-472G23.4, CHRNA10, CHRNG, CKM, CKMT2, CLCN1, CLCN4, CLIC5, CMYA5, COQ10A, COQ8A, COX6A2, COX7A1, CSRP3, CTXN3, CYB5R1, DCAF6, DDIT4L, DDN, DES, DHRS7C, DMPK, DUSP13B,
DUSP26, DUSP29, DVL1, DYRK1B, EEF1A2, ENO3, EXTL1, FABP3, FBP2, FBXO32, FBXO40, FHL1, FHL3, FITM1, FLNC, FNDC5, FXYD1, FYCO1, GAMT, GOT1, GPD1L, GYS1, HHATL, HJV, HRC,
HSPB2, HSPB2-C11orf52, HSPB6, HSPB7, HSPB8, IDI2, IL17D, IP6K3, IPO13, ITGA7, JPH1, JPH2, KBTBD12, KBTBD13, KCNJ11, KCNJ12, KCNS3, KCNT1, KIF1B, KIF1C, KLHL30, KLHL31, KLHL34, KLHL38, KLHL40,
KLHL41, LBX1, LDB3, LDHD, LMCD1, LMOD2, LRRC14B, LRRC2, LRRC20, LRRC30, LRRC39, MACROD1, MAMSTR, MAP4, MAPK12, MAPRE3, MAPT, MAST2, MB, MFN2, MSS51, MUSTN1, MYADML2, MYBPC1, MYBPC2,
MYF6, MYH1, MYH2, MYH7, MYL1, MYL11, MYL2, MYL3, MYL6B, MYLK2, MYO18A, MYO18B, MYOD1, MYOM1, MYOM2, MYOM3, MYOT, MYOZ1, MYOZ2, MYOZ3, MYPN, NDRG2, NEB, NEURL1, NEXN,
NFE2L1, NMRK2, NRAP, NT5C1A, OBSCN, OGDH, OPTN, P2RX6, PACS2, PACSIN3, PADI2, PDE4DIP, PDK2, PDLIM3, PEBP4, PERM1, PFKFB1, PFKM, PGAM2, PGM1, PHKA1, PINK1, PIP4K2B, PKIA, PLCD4,
PLPP7, POPDC3, PPDPFL, PPFIA4, PPP1R1A, PPP1R27, PPP1R3A, PPP1R3C, PPP3CB, PRKACA, PRKAG3, PROB1, PTP4A3, PYGM, RAB3A, RAD23A, RAPSN, RASA4, RASA4B, RBFOX1, RBM24, RHOBTB1, RP11-451G4.2, RP11-766F14.2, RPL3L,
RPL7P3, RTN2, RYR1, S100A1, SCN1B, SCN4A, SEMA6C, SGCA, SGCD, SGCG, SH3BGR, SHISA4, SLC25A12, SLC25A4, SLN, SMARCD3, SMCO1, SMPX, SMTNL1, SMTNL2, SMYD1, SNPH, SNTA1, SPEG, SPTB,
SRL, SRPK3, STAC3, STBD1, STK25, STYXL2, SVIL, SYNM, SYNPO, SYNPO2, SYNPO2L, SYP, SYPL2, TACC2, TCAP, TCEA3, TEF, THRA, TMEM38A, TMEM52, TMOD4, TNNC1, TNNC2, TNNI1, TNNI2,
TNNT1, TNNT3, TOM1L2, TPM2, TRDN, TRIM54, TRIM63, TRIM7, TTN, TUBA8, TXLNB, UCP3, UNC45B, USP13, VGLL2, WI2-1896O14.1, XIRP1, XIRP2, YBX3, YIPF7, ZBTB47, ZNF106, ZNF358, ZYG11B
